GO term: positive regulation of phospholipid translocation
Species: Bos taurus
Database: Gene Ontology annotations
Description: Any process that increases the frequency, rate or extent of the translocation, or flipping, of phospholipid molecules from one monolayer of a membrane bilayer to the opposite monolayer.
Identifier: GO:0061092
Parent terms: is a positive regulation of cellular component organization; is a regulation of phospholipid translocation; is a positive regulation of phospholipid transport
Regulates: positively regulates phospholipid translocation
Aspect: biological process
Evidence codes: IEA electronic annotation

Genes annotated directly (1):
- ABCB4 (ATP binding cassette subfamily B member 4): involved in, IEA
